Homeodomain interacting protein kinase 2 (HIPK2)
Therapeutic Target Database, literature-reported target

Gene: HIPK2
Synonyms: hHIPk2; Homeodomain-interacting protein kinase 2
Class: Kinase
EC number: EC 2.7.11.1
Function: Acts as a corepressor of several transcription factors, including SMAD1 and POU4F1/Brn3a and probably NK homeodomain transcription factors. Phosphorylates PDX1, ATF1, PML, p53/TP53, CREB1, CTBP1, CBX4, RUNX1, EP300, CTNNB1, HMGA1 and ZBTB4. Inhibits cell growth and promotes apoptosis through the activation of p53/TP53 both at the transcription level and at the protein level (by phosphorylation and indirect acetylation). The phosphorylation of p53/TP53 may be mediated by a p53/TP53-HIPK2-AXIN1 complex. Involved in the response to hypoxia by acting as a transcriptional co-suppressor of HIF1A. Mediates transcriptional activation of TP73. In response to TGFB, cooperates with DAXX to activate JNK. Negative regulator through phosphorylation and subsequent proteasomal degradation of CTNNB1 and the antiapoptotic factor CTBP1. In the Wnt/beta-catenin signaling pathway acts as an intermediate kinase between MAP3K7/TAK1 and NLK to promote the proteasomal degradation of MYB. Phosphorylates CBX4 upon DNA damage and promotes its E3 SUMO-protein ligase activity. Activates CREB1 and ATF1 transcription factors by phosphorylation in response to genotoxic stress. In response to DNA damage, stabilizes PML by phosphorylation. PML, HIPK2 and FBXO3 may act synergically to activate p53/TP53-dependent transactivation. Promotes angiogenesis, and is involved in erythroid differentiation, especially during fetal liver erythropoiesis. Phosphorylation of RUNX1 and EP300 stimulates EP300 transcription regulation activity. Triggers ZBTB4 protein degradation in response to DNA damage. Modulates HMGA1 DNA-binding affinity. In response to high glucose, triggers phosphorylation-mediated subnuclear localization shifting of PDX1. Involved in the regulation of eye size, lens formation and retinal lamination during late embryogenesis. Serine/threonine-protein kinase involved in transcription regulation, p53/TP53-mediated cellular apoptosis and regulation of the cell cycle.

Drugs by highest clinical status
Investigative: PMID24900749C1a (inhibitor)
